Set: negative regulation of cell-cell adhesion mediated by cadherin
Species: Homo sapiens
Database: Harmonizome dataset GO Biological Process Annotations 2023
Description: Any process that stops, prevents, or reduces the frequency, rate or extent of cell-cell adhesion mediated by cadherin. (Gene Ontology, GO_2000048)
Link: http://amigo.geneontology.org/amigo/term/GO_2000048
Set type: biological process
Association: gene-biological process associations from curated gene annotations
Measurement: association by literature curation

Genes (10):
- BMP6 (bone morphogenetic protein 6)
- EPCAM (epithelial cell adhesion molecule)
- MAD2L2 (mitotic arrest deficient 2 like 2)
- NEXMIF (neurite extension and migration factor)
- NOTCH1 (notch receptor 1)
- NOTCH4 (notch receptor 4)
- PLG (plasminogen)
- PPM1F (protein phosphatase, Mg2+/Mn2+ dependent 1F)
- RGCC (regulator of cell cycle)
- VEGFA (vascular endothelial growth factor A)
